Organism: Schizosaccharomyces pombe
Source: PomBase single-locus phenotype annotations

Genes whose perturbation gives this phenotype (1):
- pcn1 (DNA polymerase delta processivity factor): pcn1-3 (amino_acid_mutation, Not assayed or wild type, Enzyme assay data) PMID:9563836

Phenotype: increased positive regulation of DNA-directed DNA polymerase activity
A regulation phenotype observed in the vegetative growth phase of the life cycle in which positive regulation of DNA-directed DNA polymerase activity occurs to a greater extent than normal.
Identifier: FYPO:0005204
Synonyms: increased positive regulation of DNA-directed DNA polymerase activity during vegetative growth
Parent terms: is a abnormal regulation of catalytic activity
